Gene list: nematosome
Species: Homo sapiens
Database: Harmonizome dataset COMPARTMENTS Text-mining Protein Localization Evidence Scores
Description: Cytoplasmic, ball-like inclusion resembling a nucleolus and consisting of a convoluted network of electron-opaque strands embedded in a less dense matrix. It measures approximately 0.9 microns and lacks a limiting membrane. Its strands (diameter = 400-600 A) appear to be made of an entanglement of tightly packed filaments and particles approximately 25-50 A thick. Cytochemical studies suggest the presence of nonhistone proteins and some RNA. Usually only one such structure is present in a cell, and it appears to occur in most ganglion cells. Although they can be seen anywhere in the cell body, nematosomes are typically located in the perinuclear cytoplasm, where they are often associated with smooth-surfaced and coated vesicles. (Gene Ontology, GO_0097417)
Set type: cellular component
Association: protein-cellular component associations from automated text-mining of biomedical literature
Measurement: association by text-mining

Genes (12):
- ODF2 (outer dense fiber of sperm tails 2)
- GAD2 (glutamate decarboxylase 2)
- LRP5 (LDL receptor related protein 5)
- PNMT (phenylethanolamine N-methyltransferase)
- GNRH1 (gonadotropin releasing hormone 1)
- S100B (S100 calcium binding protein B)
- TH (tyrosine hydroxylase)
- HTT (huntingtin)
- DBH (dopamine beta-hydroxylase)
- MARCHF7 (membrane associated ring-CH-type finger 7)
- CHAT (choline O-acetyltransferase)
- SST (somatostatin)
